Organism: Danio rerio
Source: Alliance of Genome Resources disease annotations
Evidence codes: IEA electronic annotation

Associated genes (1):
- tmprss15 (transmembrane serine protease 15): implicated via orthology, IEA based on TMPRSS15 (Hsa)

Disease: enterokinase deficiency
An intestinal disease characterized by early-onset failure to thrive, edema, hypoproteinemia, diarrhea and fat malabsorption that has material basis in homozygous or compound heterozygous mutation in the TMPRSS15 gene on chromosome 21q21.1.
Identifier: DOID:0111667
Synonyms: congenital enterokinase deficiency; congenital enteropathy due to enteropeptidase deficiency; deficiency of enteropeptidase; enteropeptidase deficiency; TMPRSS15-RELATED CONDITION; TMPRSS15-RELATED DISORDERS
Parent terms: is a autosomal recessive disease; is a intestinal disease; is a inherited metabolic disorder
